GeneRIF Biological Term Annotations
Organism: Homo sapiens
Source: Harmonizome
Statements describing functions of genes distilled from biomedical publications

MNT, MXD1 (d112a)
AKT1, IGF1, MTOR, PIK3CA (igfipi3kaktmtor)
MICAL1, MICAL2 (mical2; microtubule associated monooxygenase, calponin and LIM domain containing 2.  (NCBI Entrez Gene Database, 9645))
F10, F9 (xactivating)
ARHGAP29, TGFB3 (arhgap29; Rho GTPase activating protein 29.  (NCBI Entrez Gene Database, 9411))
CDK4, CDK6, CDKN2A (pd0332991)
ADH1B, ADH7, ALDH2 (westerneuropean)
PCNP, UHRF2 (pcnp; PEST proteolytic signal containing nuclear protein.  (NCBI Entrez Gene Database, 57092))
GLT8D1, ITIH3 (glt8d1; glycosyltransferase 8 domain containing 1. This gene encodes a member of the glycosyltransferase family. The specific function of this protein has not been determined. Alternative splicing results in multiple transcript variants of this gene [provided by RefSeq, May 2013] (NCBI Entrez Gene Database, 55830))
CENPU, NDC80 (cenpu)
AGER, CD44, EZR, MSN, RDX (ezrinradixinmoesinrage)
HLA-A, HLA-B, HLA-C, HLA-DQB1, HLA-DRB1 (allelesin)
ADAM19, CRIP2, NFKB1 (crip2; cysteine-rich protein 2. This gene encodes a putative transcription factor with two LIM zinc-binding domains. The encoded protein may participate in the differentiation of smooth muscle tissue. Alternative splicing results in multiple transcript variants. [provided by RefSeq, Aug 2012] (NCBI Entrez Gene Database, 1397))
BOD1, PPP2R2B (bod1; biorientation of chromosomes in cell division 1.  (NCBI Entrez Gene Database, 91272))
DGKH, DGKK (dgkk; diacylglycerol kinase, kappa. The protein encoded by this gene is an enzyme that phosphorylates diacylglycerol, converting it to phosphatidic acid. The encoded protein is a membrane protein and is inhibited by hydrogen peroxide. Variations in this gene have been associated with hypospadias. [provided by RefSeq, Mar 2011] (NCBI Entrez Gene Database, 139189))
IDH1, ITGB3, JUN, NF1, PDGFRA, PDGFRB (pla)
ADAMTS10, LTBP2, WFS1 (microspherophakia)
PGAM1, PKM, SIRT1 (pgam1; phosphoglycerate mutase 1 (brain). Phosphoglyceric acid mutase (EC 2.7.5.3) is widely distributed in mammalian tissues where it catalyzes the reversible reaction of 3-phosphoglycerate (3-PGA) to 2-phosphoglycerate (2-PGA) in the glycolytic pathway (summary by Chen et al., 1974 [PubMed 4811757]).[supplied by OMIM, Nov 2010] (NCBI Entrez Gene Database, 5223))
EIF3G, HAX1, ITGA1, ITGA2, PELO, SRPX (pelo; pelota homolog (Drosophila). This gene encodes a protein which contains a conserved nuclear localization signal. The encoded protein may have a role in spermatogenesis, cell cycle control, and in meiotic cell division. [provided by RefSeq, Jul 2008] (NCBI Entrez Gene Database, 53918))
CHRNA3, PHOX2A (panautonomic)
AKT1, RAPGEF1, SIGLEC7 (pervanadate)
CCL4, FGG, IL1B, NFKB1, STAT3 (interleukin1betamediated)
ACE, AGT, AGTR1 (d240t)
CALR, NIPSNAP1, TXN, USP11 (nst)
MRM2, MRM1, MRM3 (rnmtl1; RNA methyltransferase like 1.  (NCBI Entrez Gene Database, 55178))
DUSP23, DUSP3, ZAP70 (vh1related)
BLM, RMI1, RMI2, TOP3A, TTK (rmi1; RecQ mediated genome instability 1. RMI1 is a component of protein complexes that limit DNA crossover formation via the dissolution of double Holliday junctions (Raynard et al., 2006 [PubMed 16595695]).[supplied by OMIM, Mar 2008] (NCBI Entrez Gene Database, 80010))
ATAD5, PCNA (atad5; ATPase family, AAA domain containing 5.  (NCBI Entrez Gene Database, 79915))
EPM2A, EPM2AIP1 (epm2aip1; EPM2A (laforin) interacting protein 1. The EPM2A gene, which encodes laforin, is mutated in an autosomal recessive form of adolescent progressive myoclonus epilepsy. The protein encoded by this gene binds to laforin, but its function is not known. This gene is intronless. [provided by RefSeq, Oct 2008] (NCBI Entrez Gene Database, 9852))
APP, SYNJ1 (synj1; synaptojanin 1. This gene encodes a phosphoinositide phosphatase that regulates levels of membrane phosphatidylinositol-4,5-bisphosphate. As such, expression of this enzyme may affect synaptic transmission and membrane trafficking. Multiple transcript variants encoding different isoforms have been found for this gene. [provided by RefSeq, Sep 2011] (NCBI Entrez Gene Database, 8867))
